GO term: guanosine catabolic process
Species: Caenorhabditis elegans
Database: Gene Ontology annotations
Description: The chemical reactions and pathways resulting in the breakdown of guanine, guanine riboside, a nucleoside with a wide species distribution.
Identifier: GO:0046115
Synonyms: guanosine breakdown; guanosine catabolism; guanosine degradation
Parent terms: is a guanosine metabolic process; is a guanosine-containing compound catabolic process
Aspect: biological process
Evidence codes: IBA biological aspect of ancestor

Genes annotated directly (1):
- pnp-1 (Purine nucleoside phosphorylase): involved in, IBA
